ZNF680 (zinc finger protein 680)
Homo sapiens, ChEA3 tissue library, other lower GI

Content: genes co-expressed with the factor in samples of this tissue

Co-expressed genes (300):
ALG10B, ZNF107, ZFYVE16, SMC6, CEP85L, AC007000.10, TAS2R20, EFCAB7, CARF, G2E3, ZNF37BP, AACSP1, CBR4, SUV39H2, ZNF354C, ZNF441, BNIP3P26, BCLAF1, ASB4, OXR1, MTX3, PDE6C, ZNF736, RBAK, PHF6,
ZNF117, SMARCAD1, RNF138, GEN1, THOC1, SFPQ, CHML, AEBP2, CHORDC1, TRIM33, TAS2R14, ATRX, RFX3, GNPDA2, DHX36, RBM26, PTAR1, RPE, TIA1, ZNF510, CLHC1, ZNF443, GPR180, RP3-382I10.7, ZNF254,
PABPC4L, FAM76B, TASOR, ZMYM1, ZDHHC17, APLF, EIF4E, TRIM23, SLC25A40, CDH12P2, ZNF572, INTS2, RP11-64D22.1, BNIP3P17, DGKH, WDR35, ZNF92, MRE11, DPY19L2P1, TIGD7, XPO1, ZNF84, ZNF780B, RP11-526D8.11, POLI,
SYNCRIP, ZNF781, KLHL7, RP11-210N13.1, ZNF709, PARPBP, CPSF6, IFT80, SCAF11, PTPN4, FGFR1OP2, CCNC, N4BP2L2, KATNBL1, UBA6, DNAJB14, PRPF40A, ETAA1, ZNF493, TMEM106B, TRNT1, GTF2A1, APPL1, MIER1, ALG6,
INSL4, ZNF721, LECT2, RUFY2, GGNBP1, TRUB1, IPO11, HECTD2, GPR137C, DCAF17, ZMYM2, GXYLT1, CASD1, HAUS6, OR11A1, FAM13B, MYSM1, AC008914.1, ERGIC2, NAA16, ZNF253, MICU3, CTD-2623N2.3, BNIP3P39, ANGEL2,
U2SURP, PMS1, SLC25A36, PUS7L, KRR1P1, CHIC1, AL596220.1, AC026348.1, PPM1L, WDR5B, MTBP, TRAPPC6B, CLK4, SOCS4, POT1, ZBTB41, ZNF93, TMEM123, PTBP2, MARCHF7, MIS18BP1, PCDHB12, MANEA, SRSF10, ZPBP2,
ZMYM5, FANCL, ZNF624, KANSL1L, PCNX4, CUL5, ZBED8, ZNF626, ARL6, ATF2, NEDD1, GTF2H2C_2, RP11-678L1.1, EPM2AIP1, ABCA11P, CRYZP1, ZNF248, VNN3P, USP1, ZNF678, USP45, PCMTD1, DZIP3, ZNF24, ICE2,
ERI1, KRABD5, RP13-210D15.8, TAF1A, ZNF732, RP11-586E1.1, ZBTB33, CCDC14, NUFIP2, PRKD3, CBFB, KLHL28, LARP4, ADAM22, ZNF300, ZNF770, RP1-290F12.3, ZBTB6, NRG4, TTC14, C18orf54, TRA2B, MIB1, PAN3, CCDC82,
ELMOD2, SNX14, RP11-613F22.6, SLC39A10, CCNJ, ZNF726, GLYAT, TMTC3, BMI1, OSBPL8, BNIP3P40, TIMM9P2, FAM120C, CATSPERE, ZBTB26, ATG4C, ZNF737, ZNF43, ZNF181, B3GALNT1, RP11-192M23.1, EEF1AKMT2, ZNF17, CNOT7, GOPC,
ZNF654, SPRY3, PIAS2, GPBP1, TRAPPC13, RP11-474D14.2, NUDT13, WDR36, CTDSPL2, MINDY3, KRR1, MPHOSPH9, MBTD1, FANCM, ZNF420, NXT2, TLK1, GOLT1B, ZNF326, SLFN12, SMAD5, PPIP5K2, SYCP2, RP11-995C19.2, USP37,
NFYB, STAM2, ZBTB11, PMP2, MATR3, ZNF260, PFN1P2, HLTF, KATNAL1, LTN1, TRMT13, MON2, ZFP1, OTUD6B, ZNF37A, PHC3, PIGN, FAM185BP, CLOCK, DDX6, TMEM168, MRPL42, ZBTB44, CMTR2, CGGBP1,
ZKSCAN1, SLC22A16, FBXO11, G3BP1, ZRANB2, CARNMT1, SEPTIN14, FPGT, QKI, ZNF197, APPBP2, FEZ2, PHIP, EFCAB13, REST, METTL4, FAM199X, LRRC40, NHS, ZNF25, RC3H1, TMEM33, SP4, ZNF10, ZNF14
